Primary malignant melanoma of the conjunctiva
Homo sapiens, Enrichr library Rare Diseases AutoRIF ARCHS4 Predictions

Set type: genes associated with a disease
Resource: https://amp.pharm.mssm.edu/geneshot/

Genes (200):
ABL1, ABTB2, AMOTL1, ANAPC1, ANKRD52, ANO6, ANXA5, ARFGEF2, ARHGAP11A, ARHGAP31, ARHGEF11, ASCC3, ASPM, ATP13A3, ATP2C1, ATRN, BLTP2, CABLES1, CANX, CAPRIN1, CCAR2, CCNF, CD276, CDK2, CDK5RAP2,
CEP192, CHD4, CKAP5, CLIC4, CLTC, CNOT1, CTNNA1, CTNNB1, CYFIP1, DAB2, DCT, DDB1, DDX42, DHX15, DHX38, DHX9, DOT1L, DUSP3, DYNC1H1, ECPAS, EIF3B, EIF4B, EIF4G1, ENTPD7, EPG5,
ESPL1, ETF1, EXT2, FANCI, FARP2, FDXR, FKBP9, FMN1, FSCN1, GCN1, GNG12, GPAT4, GPR137B, GPR143, GSDME, GTF2I, GTF3C1, HDLBP, HEATR1, HECTD1, HERC2, HEXA, HMG20B, HMGXB3, HNRNPC,
HNRNPU, HS2ST1, HSPA9, HTT, HUWE1, INCENP, IPO5, IPO7, IQGAP3, KIF11, KIF20A, KIF5B, KIFC1, LARP4, LHFPL2, LMAN1, LMNB1, LMNB2, LRP6, LRPPRC, LRRC59, LSS, MAPKAP1, MAST2, MCM3AP,
MED13, MITF, MLEC, MMP14, MSC, MTMR2, MTOR, MYO1E, NAA50, NAV2, NCAPD2, NCAPG, NCKAP1, NEMP1, NFE2L1, NFE2L2, NONO, NPLOC4, NRP2, NSD2, NUP153, NUP188, NUP205, OCA2, OSBPL9,
OSGIN1, OXSR1, PANK3, PI4K2B, PIP5K1A, PLOD3, PMEL, POLE, PPP6R3, PRC1, PRKDC, PRPF8, PTPN11, PTTG1IP, PXDC1, RACGAP1, RAD23B, RANBP2, RBM12, RFWD3, RGL1, RPTOR, SACS, SEC61A1, SEPTIN10,
SEPTIN2, SF3B3, SH3BP4, SH3PXD2B, SLC24A5, SLC35F5, SLC39A7, SLC45A2, SMARCD1, SMC4, SND1, SNRNP200, SPAG5, SPHK1, SRSF1, SRSF2, TAOK2, TASOR2, TBC1D16, TEAD1, TICRR, TM9SF3, TMEM245, TMPO, TNFRSF10B,
TNPO1, TOPBP1, TPX2, TRIO, TRIP10, TRIP12, TRRAP, TTYH3, TWF1, TYR, TYRP1, UAP1L1, UBA2, UBR4, USO1, USP22, USP24, VAT1, VCP, WAPL, XPO1, ZDHHC5, ZFP91, ZFYVE26, ZKSCAN8
